Gene list: Epileptic encephalopathy Lennox-Gastaut type
Species: Homo sapiens
Database: Enrichr library Rare Diseases AutoRIF Gene Lists
Set type: genes associated with a disease
Resource: https://amp.pharm.mssm.edu/geneshot/

Genes (77):
AASS, AGA, ALG13, ARX, BDNF, CA1, CA2, CA4, CACNA1A, CAV3, CBLIF, CDK5, CDKL5, CHD2, COIL, COL18A1, CRP, CYP2C19, CYP3A4, CYP3A5, DNM1, EPM2A, FAS, FASN, FLNA,
FMR1, GABBR2, GABRA1, GABRA6, GABRB1, GABRB2, GABRB3, GABRD, GABRG2, GAMT, GAN, GPR55, GRIN1, GRIN2B, HNRNPU, IQSEC2, KPNA2, KPNA7, LGI1, MAK, MAL, MALL, MAP3K5, MARCO, MECP2,
MSN, MSR1, MT-ND1, MTOR, NAV1, NDUFV2, NEDD4L, NF1, PDC, PKHD1, POMC, PPP3CA, PRKN, RARS2, REN, RMND1, RYR1, RYR2, RYR3, SCN1A, SCN2B, ST3GAL3, STXBP1, TLE5, TRIO,
VGF, WDR45
